Organism: Homo sapiens
Source: ChEA3 tissue library, muscle
Content: genes co-expressed with the factor in samples of this tissue

Co-expressed genes (300):
SLC35B3, ARFGAP3, GOLT1B, ERLEC1, GOLGA5, YIPF5, FAM114A1, LMAN1, SRP54, SMIM15, IKBIP, AZI2, ARL1, OAT, PRRC1, PDCL, TVP23B, ARFIP1, REXO2, ARPC3, SSR1, JKAMP, UFM1, C8orf48, GPX8,
PWP1, FAS, OSTF1, STX12, C5orf15, BBS7, PGM3, MINPP1, SNX6, VPS4B, SDAD1, STT3A, ATG3, UBLCP1, FICD, TMEM243, NAT1, TXNDC9, PLRG1, TMEM267, OSTC, GLT8D1, ANKRD49, BNIP3L, ARF4,
ATG12, TAF1B, ARL6, AP3S1, CNIH1, CDK7, CCDC82, ANKRA2, TMOD3, SELENOF, ARL13B, NMI, KYAT3, ZMPSTE24, TMCO1, NUCB2, LZTFL1, RAB5A, ARPC5, TRIQK, CMPK1, CMKLR2, TMEM263, ZDHHC6, PIGK,
BBS12, ANXA1, ADSS2, TMED10, DYNLT3, LCA5, RPE, CFAP300, SPART, COMMD8, CHMP5, VEPH1, FAP, ANXA5, ZUP1, KDELR3, EIF5A2, KRCC1, MANEA, GTF2H1, PDCD10, TWF1, ABRACL, TMED2, TMEM87B,
RP2, EXTL2, IFT52, FAM3C, TMA16, DERL2, TMEM50A, SEC62, SAR1A, DNAJC3, STX2, ALDH1L2, BLZF1, CDR2, GEMIN8, APH1B, C1GALT1C1, SEC24D, OSCP1, SNX7, RECQL, FRG1CP, RPP40, TCEA1, COPB1,
COQ10B, VPS26A, CALU, SRP72, SCFD1, TCP11L1, NRBF2, TTC8, TMEM39A, SERPINB8, METTL4, ATP10D, CD58, NANP, NIFK, SEC23B, RBM7, PDCD1LG2, UNC50, SEC31A, LIMA1, CNOT8, VCF1, GTF2E2, RARS1,
TM2D2, TASP1, AGA, GLT8D2, GSKIP, TRAM1, ATP6V0E1, CFAP36, ANKIB1, ERP44, SLFN12, MED8, SLC25A43, TMED7, RARS2, TMX3, STAM2, RAB11A, RPS27L, PUM3, MSANTD3, FKBP14, MBLAC2, RP11-366M4.11, POLH,
ZFP69B, NECAP2, P4HA2, TCEAL9, ACTL6A, DCAF13, ZBED11, BBS10, EDEM1, CDC50A, ETAA1, MYL12B, CFAP97, CCDC191, CASP7, GLIPR1, ZNF222, SERINC3, PIGV, RSU1, LEO1, FAF2, SGPP1, RALA, SEC61B,
DDX50, CLINT1, CMTM6, MESD, SFT2D1, UTP25, GNG12, TBPL1, MAGOHB, TXNDC12, TAF1A, EVA1A, SLC71A2, IFT74, ARB2A, GFPT1, PLSCR4, TULP3, MSL3B, SPTLC1, YAE1, COX7A2L, SLC39A6, DNAJB14, KDELR2,
ADAM10, TMX1, MRPL17, ARL3, CTTNBP2NL, ZFP69, MGAT2, RALB, MPHOSPH6, SEC22B, C14orf119, FKBP7, TARS1, TGOLN2, XRN2, CEP15, VAMP7, TGDS, DAB2, ABI1, ZSCAN32, PPIB, ALDH18A1, ZNF239, SGMS2,
RAB9A, TAX1BP1, MFAP1, LY96, RGS10, RP11-686D22.3, DCTD, IFT25, PPIL4, DUSP11, PSMD5, POGLUT1, SSB, PDZD11, SLC41A2, FRMD6, TIGAR, TMEM14A, RBM43, ALG2, VPS41, RAB8B, AP3B1, SDF2, BLOC1S2,
COMMD2, RIOK1, DYRK3, GNPDA2, DTD2, TIMM8AP1, SLC35A1, SRPRB, BCL10, ULBP2, SPA17, SLC39A9, GXYLT2, LYSMD3, SEC11A, RAB32, RMND1, CTD-2514C3.1, MAP4K5, TXN, EIF2S2, CALHM5, RAB1A, PAK1IP1, EXOC1

Transcription factor: JRKL (JRK like)
